lateral line development (GO:0048882)
Danio rerio, FishEnrichr library GO Biological Process 2018

Set type: genes annotated to a Gene Ontology biological process

Genes (45):
abhd12 adarb1a ap1b1 atoh1a canx cav1 cd74a cd74b cd9b cib2 cldnb dkk1a dkk2 edn1 eif3ha erbb3b f11r.1 fgfr1a gria2a hdac3 hmx2 hmx3a htt ildr1b kif3b
kremen1 lef1 mib1 neurog1 ngfrb ntrk2b ocrl pcsk5a rgs18 rltgr rtn4a rtn4b rtn4rl2a setb slc26a2 tmie tnfrsf19 tomt wnt5b yap1
